Gene list: PMC7940623-41467 2021 21725 MOESM11 ESM.xlsx-Extended Data Table 9 regulons-MAZ MAZ
Species: Homo sapiens
Database: Enrichr library Rummagene transcription factors
Study: PMC7940623
Set type: gene sets mined from supplementary tables of open-access papers
Resource: https://rummagene.com/

Genes (17):
- PLEKHH3 (pleckstrin homology, MyTH4 and FERM domain containing H3)
- INAFM1 (InaF motif containing 1)
- EML3 (EMAP like 3)
- PLTP (phospholipid transfer protein)
- C2CD2L (C2CD2 like)
- PRR12 (proline rich 12)
- SMUG1 (single-strand-selective monofunctional uracil-DNA glycosylase 1)
- GNB3 (G protein subunit beta 3)
- SHD (Src homology 2 domain containing transforming protein D)
- SLC8A2 (solute carrier family 8 member A2)
- MAZ (MYC associated zinc finger protein)
- KAT2B (lysine acetyltransferase 2B)
- RALGAPA2 (Ral GTPase activating protein catalytic subunit alpha 2)
- ZNF205 (zinc finger protein 205)
- KREMEN1 (kringle containing transmembrane protein 1)
- SOX10 (SRY-box transcription factor 10)
- ASXL1 (ASXL transcriptional regulator 1)
